Immunodeficiency due to ficolin3 deficiency ORPHA:331190
Homo sapiens, Enrichr library Orphanet Augmented 2021

Set type: genes associated with a disease
Resource: http://www.orphadata.org/

Genes (101):
- GC (GC vitamin D binding protein)
- UGT2B4 (UDP glucuronosyltransferase family 2 member B4)
- CFHR2 (complement factor H related 2)
- ROBO4 (roundabout guidance receptor 4)
- APCS (amyloid P component, serum)
- LYVE1 (lymphatic vessel endothelial hyaluronan receptor 1)
- TM4SF18 (transmembrane 4 L six family member 18)
- SAA4 (serum amyloid A4, constitutive)
- FCN3 (ficolin 3)
- PLVAP (plasmalemma vesicle associated protein)
- SLC28A1 (solute carrier family 28 member 1)
- SLCO2A1 (solute carrier organic anion transporter family member 2A1)
- AFM (afamin)
- CCL21 (C-C motif chemokine ligand 21)
- CDH5 (cadherin 5)
- SRD5A2 (steroid 5 alpha-reductase 2)
- SMUG1P1 (single-strand-selective monofunctional uracil-DNA glycosylase 1 pseudogene 1)
- TDRD10 (tudor domain containing 10)
- FCN2 (ficolin 2)
- ADH1B (alcohol dehydrogenase 1B (class I), beta polypeptide)
- ADGRL4 (adhesion G protein-coupled receptor L4)
- ADGRF5 (adhesion G protein-coupled receptor F5)
- OTC (ornithine transcarbamylase)
- GJA4 (gap junction protein alpha 4)
- KDR (kinase insert domain receptor)
- HPR (haptoglobin-related protein)
- CCL14 (C-C motif chemokine ligand 14)
- SLC22A10 (solute carrier family 22 member 10 (gene/pseudogene))
- HPX (hemopexin)
- BCL6B (BCL6B transcription repressor)
- MYCT1 (MYC target 1)
- C8B (complement C8 beta chain)
- C1R (complement C1r)
- AZGP1 (alpha-2-glycoprotein 1, zinc-binding)
- OR10J6P (olfactory receptor family 10 subfamily J member 6 pseudogene)
- RARRES2 (retinoic acid receptor responder 2)
- HAO2 (hydroxyacid oxidase 2)
- NR0B2 (nuclear receptor subfamily 0 group B member 2)
- LRCOL1 (leucine rich colipase like 1)
- DPT (dermatopontin)
- APOA5 (apolipoprotein A5)
- GPIHBP1 (glycosylphosphatidylinositol anchored high density lipoprotein binding protein 1)
- GDF2 (growth differentiation factor 2)
- HABP2 (hyaluronan binding protein 2)
- HYAL1 (hyaluronidase 1)
- UGT1A4 (UDP glucuronosyltransferase family 1 member A4)
- C8A (complement C8 alpha chain)
- FETUB (fetuin B)
- RAMP3 (receptor activity modifying protein 3)
- RTP3 (receptor transporter protein 3)
- SOX17 (SRY-box transcription factor 17)
- C7 (complement C7)
- TPPP2 (tubulin polymerization promoting protein family member 2)
- CLEC14A (C-type lectin domain containing 14A)
- PLA2G2A (phospholipase A2 group IIA)
- TCIM (transcriptional and immune response regulator)
- ASPG (asparaginase)
- SLC25A47 (solute carrier family 25 member 47)
- ARHGEF15 (Rho guanine nucleotide exchange factor 15)
- CCND2P1 (cyclin D2 pseudogene 1)
- OIT3 (oncoprotein induced transcript 3)
- GCGR (glucagon receptor)
- GSTA1 (glutathione S-transferase alpha 1)
- C3P1 (complement 3 precursor pseudogene)
- MTND4P20 (MT-ND4 pseudogene 20)
- ENPEP (glutamyl aminopeptidase)
- RASIP1 (Ras interacting protein 1)
- HMGCS2 (3-hydroxy-3-methylglutaryl-CoA synthase 2)
- GIPC2 (GIPC PDZ domain containing family member 2)
- IL33 (interleukin 33)
- SLC22A7 (solute carrier family 22 member 7)
- LBP (lipopolysaccharide binding protein)
- NPR1 (natriuretic peptide receptor 1)
- ADH1A (alcohol dehydrogenase 1A (class I), alpha polypeptide)
- SELE (selectin E)
- RAMP2 (receptor activity modifying protein 2)
- ALDOB (aldolase, fructose-bisphosphate B)
- DPYS (dihydropyrimidinase)
- FMO2 (flavin containing dimethylaniline monoxygenase 2)
- GSTA2 (glutathione S-transferase alpha 2)
- ANO1 (anoctamin 1)
- APLNR (apelin receptor)
- GJA5 (gap junction protein alpha 5)
- CD5L (CD5 molecule like)
- F11 (coagulation factor XI)
- C9 (complement C9)
- FMO3 (flavin containing dimethylaniline monoxygenase 3)
- ACSM5 (acyl-CoA synthetase medium chain family member 5)
- CFHR5 (complement factor H related 5)
- CRP (C-reactive protein)
- ECSCR (endothelial cell surface expressed chemotaxis and apoptosis regulator)
- HAO1 (hydroxyacid oxidase 1)
- C6 (complement C6)
- PTH1R (parathyroid hormone 1 receptor)
- C1QTNF5 (C1q and TNF related 5)
- ADH1C (alcohol dehydrogenase 1C (class I), gamma polypeptide)
- MMRN2 (multimerin 2)
- COX4I2 (cytochrome c oxidase subunit 4I2)
- F9 (coagulation factor IX)
- AGXT2 (alanine--glyoxylate aminotransferase 2)
- AADAC (arylacetamide deacetylase)
